Organism: Homo sapiens
Source: ChEA3 tissue library, retina
Content: genes co-expressed with the factor in samples of this tissue

Co-expressed genes (300):
EIF4A2P3, RPL7P1, UCP1, CTD-2073O6.1, RP11-345J13.1, RPL23AP97, RP5-875O13.7, ADRA2B, STK24P1, GUCY2EP, AC104843.3, SNRPFP1, ARMC10P1, VTI1B, PLIN2, RP1-241P17.4, PSAP, KSR1, SPCS2P4, CNBD1, TCEA1P2, ANG, AC007919.18, RP11-34P1.2, AC007325.3,
AC023491.1, SNRPEP2, VEGFA, AC015688.3, PNPLA5, EEF1A1P1, CLIP4, RP11-903H12.5, RPL3P2, TVP23C-CDRT4, S100A7, SOWAHB, RP11-665C16.9, CYP1A1, EIF4BP7, AC079776.4, SOX5P1, AC005251.3, PDK4, LGMNP1, ITLN1, SARAF, HMGCS2, NAP1L1P3, NOAZFP,
HADHB, RPL23AP96, RPS27P14, AL590762.6, NACA3P, EEF1GP1, RPL24P2, S100A5, MYL7, RP11-10G12.1, RP11-64K12.1, AC104534.3, PTHLH, PHKA1, PNPLA3, MIOXP1, RP11-371A22.1, APLN, SNHG32, RP11-85G20.2, SLC30A1, ARHGEF37, CCDC28A, RP11-283C24.2, RP11-707G14.8,
RP11-796G6.1, ARHGEF6, PET117, RP11-159J3.1, RP11-692N5.2, FAM8A6P, TACC1, CTB-147C22.3, RSU1P1, RP11-403P14.1, RP11-307E17.11, SPIRE1, SNRPGP2, SGCG, RP11-959F10.6, CTD-3214H19.4, RPL36AL, RAB1A, TMPRSS5, FAHD2CP, FTH1P7, SMIM11B, HPS3, CTD-2574D22.6, ST13P6,
RP11-413E6.11, APP, SEC63, RAB27A, PEX5, RPL23AP48, BMS1P3, HSPE1P3, RPL23AP24, RP11-54D18.2, CILP2, CTB-50E14.5, MESTP2, CRPPA, LL0XNC01-221F2.2, TRIM63, HHATL, HNRNPA1P44, RPL22P18, NT5C3AP1, GPNMB, DDIT3, AP000568.2, CYBRD1, ATP5F1EP2,
AC093106.6, GOT2P2, RPL7P27, CTC-338M12.13, MRPS36P1, RWDD2A, NF1P8, STK24, SYF2, EEF1A1P21, MANBA, RPL23AP49, TMEM38B, CLGN, AMD1, HSP90AB2P, GS1-309P15.4, TBC1D3I, GINM1, ACAD11, RP11-134F2.7, NEDD4L, SNX19P2, RP11-346D6.4, AC092106.1,
PSMC1P1, RORC, AC073900.4, RPS20P14, RPL7AP7, PLA1A, RP13-444K19.1, METTL23, RDH11, RBM46, RP11-876N24.1, ACAA2, DNAJB9, CAPN3, PLEKHA3P1, XPOTP1, MST1P2, USP27X, FAM13A, HADHA, TBX22, AC226119.4, RAB11AP1, KB-1183D5.16, SNX5P1,
RP11-341N2.5, RPL9P31, RP11-256G5.1, ALG2, GJB1, RTP2, CFAP126, AC027682.1, RP11-42D20.1, EEF1A1P42, TMEM268, RBMXP1, LPIN2, ACSL1, RPL36AP15, AC010412.1, AC022405.1, TGDS, NEDD8-MDP1, ADTRP, SRPRA, CNGB3, PRELID1P1, RP11-20O24.1, RPL36AP21,
GMPR2, SLC25A5P1, EEF1A1P26, TPT1, RP11-247I13.3, RPL7P10, RPS20P24, NAP1L1P1, OR6E1P, ZNF174, BEST1, RP11-314A20.1, TIMP3, RP11-288E14.2, RPS11P6, AC073465.3, EDA, SPART, TYRP1, SNX2, XXBAC-B444P24.10, GOT2P3, IMPACT, NPM1P32, MTND4P12,
PPIAP22, PLIN4, VN1R90P, RP4-734P14.4, AC083873.4, FAM133DP, HDDC2, NPFFR1, RABGGTB, ERICH2, S100A1, RP11-356O24.1, RP11-1035H13.3, PPP1R3B, PDE2A, RP13-33H18.1, CTAGE11P, RHEBP1, WFIKKN2, TRIM39, RAB11FIP1, RP11-64B16.2, RP11-694O4.1, OSTN, RP11-137J7.3,
GOLPH3L, GOLGA8N, FAM110C, RPL34P31, RP11-63K6.4, PPP1R14BP3, PPP2R5A, GTF2F2, ZFP57, HNRNPA1P20, NPM1P22, CRYL1, CH17-385C13.2, TDRD3, CREG1, MEF2A, CTDSPL, LINC00266-2P, UMAD1, MYLIP, AC013470.6, RPL5P31, GNRHR2P1, NUCB2, CD24P4,
RPL35AP35, CCDC13, RP11-747H12.7, CNN2P3, ANKMY2, ZNF57, TRIM16L, ASAH1, ARRDC4, PIR, LAMP2, FICD, TMEM186, PLA2G12A, TMEM42, P4HA1, ADSS1, ZFAND5, ZCWPW2, RPS17P5, RPL21P131, HSD17B4, DNAJC3, TRIM75, SDC2

Transcription factor: HSF4 (heat shock transcription factor 4)
